Organism: Drosophila melanogaster
Source: Alliance of Genome Resources disease annotations
Evidence codes: IEA electronic annotation

Associated genes (1):
- unc-104 (uncoordinated-104): implicated via orthology, IEA based on KIF1C (Hsa)

Disease: spastic ataxia 2
A spastic ataxia that is characterized by cerebellar ataxia, spasticity and peripheral neuropathy in the first two decades of life, has material basis in homozygous mutation in the KIF1C gene on chromosome 17p13.
Identifier: DOID:0050941
Synonyms: spastic ataxia 2, autosomal recessive; SPAX2
Parent terms: is a autosomal recessive disease; is a spastic ataxia; is a hereditary spastic paraplegia
